Curated gene-disease associations, Comparative Toxicogenomics Database
Organism: Homo sapiens
Each line gives the genes, then the name.

ARSB (PMID 17458871) -> Mucopolysaccharidosis VI
GUSB (OMIM 253220) -> Mucopolysaccharidosis VII
FGFR3 (OMIM 602849) -> Muenke Syndrome
MLH1 (OMIM 158320); MSH2 (OMIM 158320) -> Muir-Torre Syndrome
TRIM37 (PMID 14757854) -> Mulibrey Nanism
WNT4 (OMIM 158330) -> Mullerian Aplasia and Hyperandrogenism
TBX18 (OMIM 143400) -> Multicystic renal dysplasia, bilateral
ETFA (OMIM 231680); ETFB (OMIM 231680); ETFDH (OMIM 231680) -> Multiple Acyl Coenzyme A Dehydrogenase Deficiency
SOD2 (PMID 23967348) -> Multiple Chemical Sensitivity
RET (PMID 17664273) -> Multiple Endocrine Neoplasia
MEN1 (PMID 19847644) -> Multiple Endocrine Neoplasia Type 1
RET (PMID 12864791, 7915165, 8099202) -> Multiple Endocrine Neoplasia Type 2a
RET (OMIM 162300) -> Multiple Endocrine Neoplasia Type 2b
CDKN1B (OMIM 610755) -> Multiple Endocrine Neoplasia, Type IV
IBA57 (OMIM 615330); ISCA2 (OMIM 616370); NFU1 (OMIM 605711) -> Multiple Mitochondrial Dysfunctions Syndrome
MYH3 (OMIM 178110) -> Multiple Pterygium Syndrome, Autosomal Dominant
ACKR3 (PMID 34624384); APOE (PMID 15096402, 34624384) -> Multiple Sclerosis, Relapsing-Remitting
SUMF1 (PMID 17657823) -> Multiple Sulfatase Deficiency Disease
FGF9 (OMIM 612961) -> Multiple Synostoses Syndrome 3
COQ2 (OMIM 146500) -> Multiple System Atrophy
CHRNG (PMID 16826520, 16826531) -> Multiple pterygium syndrome
GDF5 (OMIM 610017) -> Multiple synostoses syndrome 2
RAD21 (OMIM 611376) -> Mungan Syndrome
OXT (PMID 2862618) -> Muscle Hypertonia
CNR1 (PMID 17220914) -> Muscle Spasticity
SMN1 (PMID 15862279, 19150990, 21350916, 21819082, 27111068); TRPV4 (PMID 22187434); SMN2 (PMID 21350916) -> Muscular Atrophy, Spinal
DMD (PMID 22795790); PPARGC1A (PMID 22795790) -> Muscular Dystrophy, Animal
ITGA7 (OMIM 613204) -> Muscular Dystrophy, Congenital, Due To Integrin Alpha-7 Deficiency
LMNA (OMIM 613205) -> Muscular Dystrophy, Congenital, Lmna-Related
CHKB (OMIM 602541) -> Muscular Dystrophy, Congenital, Megaconial Type
CAV3 (PMID 30055862) -> Muscular Dystrophy, Limb-Girdle, Type 1C
DNAJB6 (OMIM 603511) -> Muscular Dystrophy, Limb-Girdle, Type 1E
TNPO3 (OMIM 608423) -> Muscular Dystrophy, Limb-Girdle, Type 1F
TCAP (OMIM 601954) -> Muscular Dystrophy, Limb-Girdle, Type 2G
TTN (OMIM 608807) -> Muscular Dystrophy, Limb-Girdle, Type 2J
ANO5 (OMIM 611307) -> Muscular Dystrophy, Limb-Girdle, Type 2L
LRP12 (PMID 31332380); NUTM2B-AS1 (PMID 31332380); PABPN1 (PMID 12823221, 16239242, 25728001) -> Muscular Dystrophy, Oculopharyngeal
LAMA2 (OMIM 607855) -> Muscular dystrophy congenital, merosin negative
COMT (PMID 25218601); ESR1 (PMID 25218601); GCH1 (PMID 25218601) -> Musculoskeletal Pain
CHRNE (OMIM 605809) -> Myasthenia, Familial Infantile, 1
